Organism: Homo sapiens
Source: Harmonizome dataset DepMap CRISPR Gene Dependency
Set type: cell line
Association: gene-cell line associations by sensitivity of cell line to gene knockdown
Measurement: relative cell proliferation

Genes (462):
PRKAR1B, CLIC4, GLI3, OGFOD1, CD82, FOXF1, EMC10, PITPNC1, MMD2, GDF3, NLRP13, ACOT4, DNAH5, BAG2, HDC, SCN4A, ZNF134, DCAF4, NTSR1, IMPG1, SLC43A2, ALDH7A1, CT47B1, TRARG1, HELZ2,
CAPNS1, FMOD, CYTH3, ENPEP, GNRHR, CYS1, PPP3CA, TUBB3, KRTAP10-11, RBM12B, KDM4E, SKAP1, SLC25A24, GGA3, TMEM190, CREB3, ZCCHC2, HACL1, UNC13B, LIFR, CNNM1, STK35, LOXL3, MIB2, PEX11G,
GAA, PLPPR5, ASIC4, CYP2W1, KHDC1L, MAP3K19, OTUD7B, VAV1, DACT2, RIT2, C19orf84, PRLHR, KIAA1191, TRIP10, MFSD1, DIO1, GSG1L, CANX, OR10H1, PGCKA1, ABHD16A, MMP17, MEAK7, AQP3, FGF6,
SHROOM4, YIF1B, FOXQ1, TMEM215, AGRN, TBX4, EFCC1, GSK3B, GORASP1, IRF1, HSPB8, RRBP1, TPTE2, EPN1, PCDH20, USP30, TICAM1, SSR4, AGXT2, HCRTR1, AFMID, CYP4F3, NIPSNAP3A, STAG1, ABLIM2,
MEI4, SERGEF, GNB3, RIN3, GALC, ITGA9, USP42, ZMIZ2, PIGT, IL17RE, SLC2A7, TAS2R19, IRF7, TMEM184A, TRAF7, GALNS, H2BW1, ZNF579, PPP6R2, ACTL7A, WDR86, PTOV1, OLFM4, IL21R, ZNF875,
ADAMTSL1, MACIR, AGMAT, RIN2, ABCA5, C5orf24, SLC22A12, CREBBP, BIK, SPATA9, PPP2R5E, PAEP, PAPSS1, ZNRF3, HS2ST1, NSFL1C, NRSN1, GPR15LG, OR7G1, LGI4, MEP1A, SLIT2, ZBTB12, FUT7, GPR108,
C11orf87, ADRA2A, ARK2C, RIPOR3, CYP26C1, TCTN1, PSMD9, FLYWCH2, TACSTD2, MCHR1, LMTK1, TMED9, VCPIP1, PRDX1, DLX3, TP53I11, CACNG7, ADGRE3, COA1, CRACR2A, UMOD, HIP1, KIR2DL1, TAS2R60, PABIR2,
PPP6R1, TUBB2A, MKRN2OS, SBK2, MET, CCDC102B, FBN3, TJP2, LFNG, KLF9, PDZK1IP1, RTN1, ARHGEF16, ZNF726, AAK1, UPK2, TSNAXIP1, KIAA0513, CLDND1, KCNK6, PKN3, AICDA, QKI, FAM194C, CAMK1G,
CYP4A11, MAGEA1, SLC16A6, ACOT11, SMIM14, MICALL2, NCBP3, NEU2, INHA, KHDC1, GALM, PCDHGA7, TRPM8, TNRC18, CACNB1, MXD3, SRD5A3, MSH2, RBPJ, DNTTIP1, BCAP29, MOGS, MTCH1, SULT4A1, ZNF160,
SPTBN1, EIF4A2, TNNT2, CAPN7, TRIM63, ZNF497, ZNF618, OR8D1, GLIPR2, SPNS1, LTBP2, RGMB, EMC8, NT5C3A, IL6ST, KCNJ14, PLA2G2F, NUDT12, NETO1, DUSP8, STXBP1, SERTAD2, ZC3HAV1L, DDX31, MDM4,
RNF126, CRELD2, UROC1, CHRFAM7A, GNG10, MOXD1, TRIB3, MOSMO, N4BP2L1, OR2L5, CPLX2, DNAJC7, BAIAP3, RBBP8NL, ZYG11B, HES5, LGALS7B, SGCA, ZNF680, NFAM1, KCNJ4, IGFL2, DIO2, SLC16A5, CEP19,
SAPCD2, F12, LRRC38, ALKBH5, ZBTB5, CEACAM6, TAS2R4, CTAGE1, FAM24A, SPATA20, GNAI1, SMPD1, PPP1CC, GFPT2, HABP2, PAH, PUS3, SNAI1, MFAP5, NPHS1, TSC22D3, KLF7, CFAP263, CLEC2D, CNTN4,
B9D1, ENAH, EPHX3, SDHAF1, WDR17, IQSEC1, DUSP16, QTMAN, SPATS1, RFXANK, TRIM16, UCKL1, CPD, KPNA7, CLDND2, MAP9, MTUS1, TMEM14B, BAZ1B, ZNF524, MSANTD2, JAK1, ZNF835, ERCC6L2, DCAF6,
CLNK, SNX15, JUND, B3GAT3, PPM1B, LMAN2, CTSZ, MARCO, KCNJ2, IFIT3, ETAA1, LRTM2, TRIM58, TBC1D13, TM6SF1, MYLK4, DPP9, ZNRF2, ALG8, TTLL5, TBC1D22A, PRDM16, TIAL1, KLHL40, DNAJA2,
PRB2, GPBAR1, ATF3, IGF2BP2, TRIM67, CBR4, EGFL7, SLC23A3, TTYH2, ZNF324, LEMD1, CREBZF, TMEM134, TREML2, ZNF264, RMDN1, TMEM64, SPAG17, GGTLC1, NXPH3, RTN4, TACR1, ACSF2, GPR62, ALG12,
PGAP1, ZNF705B, LMNTD2, LYPLA2, CCNL2, ZNF34, OR4K2, WFDC3, ATP1B1, MIDEAS, SPANXN3, MON2, SAMD12, KRT76, GRM8, DAO, OR10H2, STATH, RIMKLA, OR6T1, DLL3, TRIM2, GPR25, ZNF793, GRK7,
ABHD17A, APOBEC1, EPCIP, GLRX3, CPN2, NXPE1, CERCAM, MSN, N4BP3, HSBP1, TEKTL1, TMEM63C, SERPINB13, DGKE, UNC5A, ADNP, TNFRSF12A, MAMSTR, CDK15, FBLIM1, PRELP, CDPF1, OR10G9, SYNE3, UBA6,
MAPK11, NPEPPS, BMPR1A, MAGEA4, CD7, SLCO6A1, KRTAP10-9, CTAGE9, TIGD5, MCRIP1, RAB42, VN1R4, CTSC, ADAT2, ZNF174, GNG13, TBC1D25, DDIT4, PTPN5, RAI14, ZNF621, TNNI2, OR4K1, SLC35D1, TRIM38,
POM121L2, KRT4, CLCN3, CDH5, CATSPERG, WDR89, FADS3, CA9, TMEM74B, BAG4, SPOCK1, NKIRAS1

Set: H4
Link: https://depmap.org/portal/cell_line/ACH-000389
